# MP:0000932 absent notochord

Organism: Mus musculus
Source: Enrichr library MGI Mammalian Phenotype 2017
Set type: genes associated with a phenotype

Genes (16):
Afdn Amn Chrd Cripto Csk Foxa2 Foxh1 Kat2a Lefty2 Nodal Pxn Rbl2 Shh Smad2 T THUMPD3-AS1
